abnormal erythrocyte physiology
Mus musculus, Mouse Genome Informatics, Mammalian Phenotype annotations of single-gene genotypes

aberrant measurable or observable characteristic related to the function of or processes in the cells in the blood that carry oxygen, red blood cells

Identifier: MP:0003656
Synonyms: abnormal RBC physiology; abnormal red blood cell physiology
Parent terms: is a abnormal blood cell physiology
Child terms with annotated genes: hemolysis (35); abnormal erythrocyte ion transport (1); abnormal erythrocyte aggregation (1)

Genes whose perturbation gives this phenotype (25):
- Abcb6 (ATP-binding cassette, sub-family B member 6): Abcb6<tm1Jsch>/Abcb6<tm1Jsch> PMID:22294697
- Add2 (adducin 2): Add2<tm1Llp>/Add2<tm1Llp> PMID:10485892
- Ampd3 (adenosine monophosphate deaminase 3): Ampd3<tm1Tm>/Ampd3<tm1Tm> PMID:23078545
- Ank1 (ankyrin 1, erythroid): Ank1<nb>/Ank1<nb> PMID:7492791; Ank1<Rbc2>/Ank1<Rbc2> PMID:19179303; Ank1<nb>/Ank1<nb> PMID:6763106
- Aqp9 (aquaporin 9): Aqp9<tm1Nlsn>/Aqp9<tm1Nlsn> PMID:17636116
- Bnip3l (BCL2/adenovirus E1B interacting protein 3-like): Bnip3l<Gt(XT0573)Wtsi>/Bnip3l<Gt(XT0573)Wtsi> PMID:18454133
- Bpgm (2,3-bisphosphoglycerate mutase): Bpgm<m1Pgrs>/Bpgm<m1Pgrs> PMID:32966787
- Eif2ak1 (eukaryotic translation initiation factor 2 alpha kinase 1): Eif2ak1<tm1Jjch>/Eif2ak1<tm1Jjch> PMID:11726526
- G6pdx (glucose-6-phosphate dehydrogenase X-linked): G6pdx<a-m1Neu>/Y PMID:14751857
- Gpi1 (glucose-6-phosphate isomerase 1): Gpi1<b-m1Neu>/Gpi1<b-m1Neu> PMID:8417789; Gpi1<b-m2Neu>/Gpi1<b-m2Neu> PMID:8417789
- Hbb-b1 (hemoglobin, beta adult major chain): Hbb-b1<tm1Shs>/Hbb-b1<tm1Shs> PMID:12127975
- Nfe2l2 (nuclear factor, erythroid derived 2, like 2): Nfe2l2<tm1Ywk>/Nfe2l2<tm1Ywk> PMID:15210949
- Nmnat3 (nicotinamide nucleotide adenylyltransferase 3): Nmnat3<Gt(3020)Tgen>/Nmnat3<Gt(3020)Tgen> PMID:24739386
- Picalm (phosphatidylinositol binding clathrin assembly protein): Picalm<tm1Towa>/Picalm<tm1Towa> PMID:22363754
- Prkag1 (protein kinase, AMP-activated, gamma 1 non-catalytic subunit): Prkag1<tm1.2Mfor>/Prkag1<tm1.2Mfor> PMID:20881209
- Rhag (Rh associated glycoprotein): Rhag<tm1Goo>/Rhag<tm1Goo> PMID:19807729
- Rhd (Rh blood group, D antigen): Rhd<tm1Goo>/Rhd<tm1Goo> PMID:19807729
- Slc12a4 (solute carrier family 12, member 4): Slc12a4<Rbc10>/Slc12a4<Rbc10> PMID:26450986; Slc12a4<Rbc10>/Slc12a4<+> PMID:26450986
- Slc29a1 (solute carrier family 29 (nucleoside transporters), member 1): Slc29a1<tm1Msg>/Slc29a1<tm1Msg> PMID:28169986
- Spta1 (spectrin alpha, erythrocytic 1): Spta1<sph-ha>/Spta1<sph-ha> PMID:7492791; Spta1<sph>/Spta1<sph> PMID:7492791; Spta1<sph-ha>/Spta1<sph-ha> PMID:6763106; 1 more
- Sptb (spectrin beta, erythrocytic): Sptb<ja>/Sptb<ja> PMID:6763106
- Steap3 (STEAP family member 3): Steap3<fred>/Steap3<fred> PMID:18955558
- Tpi1 (triosephosphate isomerase 1): Tpi1<rbc19>/Tpi1<rbc19> PMID:29720471
- Trpc2 (transient receptor potential cation channel, subfamily C, member 2): Trpc2<tm1Dlc>/Trpc2<tm1Dlc> PMID:21924222
- Unc93b1 (unc-93 homolog B1, TLR signaling regulator): Unc93b1<tm1.1Kmiy>/Unc93b1<tm1.1Kmiy> PMID:21683627

Further genes annotated to more specific terms (27):
- Abcg5 (ATP binding cassette subfamily G member 5)
- Atp4a (ATPase, H+/K+ exchanging, gastric, alpha polypeptide)
- Cd24a (CD24a antigen)
- Cd59a (CD59a antigen)
- Dmtn (dematin actin binding protein)
- Exoc6 (exocyst complex component 6)
- Fech (ferrochelatase)
- Kcnn4 (potassium intermediate/small conductance calcium-activated channel, subfamily N, member 4)
- Klf1 (Kruppel-like transcription factor 1 (erythroid))
- Lcat (lecithin cholesterol acyltransferase)
- Man2a1 (mannosidase 2, alpha 1)
- Mfsd2b (MFSD2 lysolipid transporter B, sphingolipid)
- Nckap1l (NCK associated protein 1 like)
- Nek1 (NIMA (never in mitosis gene a)-related expressed kinase 1)
- Pfkm (phosphofructokinase, muscle)
- Pklr (pyruvate kinase liver and red blood cell)
- Ppp1r15a (protein phosphatase 1, regulatory subunit 15A)
- Prkaa1 (protein kinase, AMP-activated, alpha 1 catalytic subunit)
- Prkab1 (protein kinase, AMP-activated, beta 1 non-catalytic subunit)
- Rasa3 (RAS p21 protein activator 3)
- rol (resistance to osmotic lysis)
- Sgms2 (sphingomyelin synthase 2)
- Slc11a2 (solute carrier family 11 (proton-coupled divalent metal ion transporters), member 2)
- Slc4a1 (solute carrier family 4 (anion exchanger), member 1)
- Tspo2 (translocator protein 2)
- Uros (uroporphyrinogen III synthase)
- Vps13a (vacuolar protein sorting 13A)
